Relations of Homo sapiens TRIM6-TRIM34 in curated interaction databases, through Pathway Commons

TRIM6-TRIM34 interacts with TRIM34 (BioGRID) [PMID 33961781]; TRIM5 (BioGRID) [PMID 33961781]; ZWINT (BioGRID) [PMID 33961781].